Transcription factor: IRX4 (iroquois homeobox 4)
Species: Homo sapiens
Database: ChEA3 tissue library, cervix
Content: genes co-expressed with the factor in samples of this tissue

Co-expressed genes (300):
KCNS1, WNT7A, AL590763.16, KLF7P1, SOX15, GALNT18, CAV1, CAB39, SMC1B, APLN, SERPINB7, PHYHIPL, KRTAP2-3, COL17A1, GALNT14, HCG4, MICAL2, RAB19, GALNT12, CAV2, CST6, GOLT1A, NETO2, GCK, ANXA8,
AFAP1L2, EPCAM, CCK, EGFR, EDARADD, CTAGE8, PPP4R4, NTF4, OVOL2, IGFBPL1, ASB2, CDC50B, ITCH, IGF2BP2, KLF7, ESRP1, NMNAT2, ACTN1, ARHGAP29, C1orf74, NKX1-2, EHF, SYCP2, ITGA6, CNTNAP3P2,
NPBWR1, APCDD1L, LRRN4, DLK2, FRMD6, BNC1, F3, CRYBG1, GALNT3, ALCAM, SLC16A2, CXorf49, CXorf49B, CDH3, GCNT1, TJP2, DCUN1D5, TRNP1, WTAPP1, KCNQ5, DLG1, MYO1B, RAB22A, C1orf116, PDLIM1,
BLCAP, FAM111A, BTBD7, CD2AP, YWHAZ, MARCHF4, TMEM171, TSPAN1, LHX5, ACTBL2, INPP4B, KDF1, PTBP3, GRHL2, ELAVL2, FUT8, GPR39, TP63, ZBED2, CDS1, BMAL2, CAPN1, ASAP2, CGB7, SERPINE1,
P2RY2, MDFI, XDH, PRKCQ, NHLRC1, STEAP1B, MBOAT2, SMURF2, SLFN13, ADRB2, RASAL2, SLC2A9, STON2, CDC42EP5, MYH16, GINS1, AFAP1L1, YWHAB, CAMK2N1, UBA6, GJB3, ARHGEF35, MAJIN, SH2D5, CTNND1,
TGFA, PTPN20, TACSTD2, PPP1R14C, VGLL1, CDCA4, FOXD1, PALM2AKAP2, LRRC8C, CCND2, PSMC1P10, ALDH1A3, EVA1A, SOX9, PYGB, CDK6, TEX13B, RAB38, CNTNAP3, INSYN2B, TMEM40, PLAAT1, UGCG, MAP3K9, ATL3,
SERPINB2, TPT1P6, BAIAP2L2, VOPP1, PKP2, ARL4C, YBX2, FST, VAPB, ASIC2, LAMC2, ANXA8L1, IRF6, EXOC5, CGB8, PPP4R1, CYP2J2, PAK2, ADGRF4, ARB2BP, SACK1B, CTCFL, PALS1, HTR7, AL109923.1,
LAMA3, NIPAL3, LHX6, B3GNT3, STEAP1, SOX7, PTPN1, QRFPR, FAM3C2P, MOB3B, FERMT1, HMGA2, GSK3B, KRT19, EFNB2, DCBLD2, RSPO4, RP11-402P6.12, PDP1, MTSS1, NLRP10, ERO1A, PTHLH, SPINT2, CLDN7,
EFNB1, GSTP1, DEK, PRNP, RGS20, UAP1, PRKCI, EPHB2, GRIP1, KIAA1549L, ZNF732, FAM3C, KRT9, SERPINB5, PPP2R5E, TINAGL1, FLRT3, LRATD2, RPSAP52, PSG11, SFN, ANXA2, RPS26P4, RPL29P19, PTPN12,
KLRG2, FAM111B, HOOK1, PLXNA2, RTKN, GPAT2, GABRA5, ESX1, CTSV, SH3RF2, C7orf57, CDH1, DLL1, MACROH2A2, PAX8, DLGAP5, ARF6, LHX1, STYX, RIPPLY2, FZD6, NETO1, ZNF518B, SORCS3, WDHD1,
THBS1, ANXA3, BNIP3P17, BIK, S100A14, MCC, AJAP1, KRT19P1, COL22A1, MATN3, AMOTL1, HAS2, CNTNAP3B, PSMD2, FGFBP1, NET1, GYG1P3, NAA30, RMI1, AC087762.1, PSG7, JAG1, VSTM2L, PSMC1P9, FGF5,
SPCS3, BCRP4, GPR87, FBXL21P, FKBP1A, OR2W3, PSG6, EMB, BEX1, RPL7AP28, GYG1P1, CDHR1, PAK6, PFN2, GPR180, MUSK, MRPL30P1, STK39, HMGA1P1, ANKRD20A10P, HMGN2P10, NKX2-4, AC005336.4, FDX1P1, SUCO
